GO0051481 reduction of cytosolic calcium ion concentration
Mus musculus, miEAA, miRWalk GO mature

microRNAs (9):
- mmu-miR-425-5p
- mmu-miR-149-5p
- mmu-miR-324-3p
- mmu-miR-19b-3p
- mmu-miR-24-3p
- mmu-miR-541-5p
- mmu-miR-301b-3p
- mmu-miR-26a-5p
- mmu-miR-9-5p
